single-stranded DNA endodeoxyribonuclease activity
Homo sapiens, Harmonizome dataset GO Molecular Function Annotations 2025

Catalysis of the hydrolysis of ester linkages within a single-stranded deoxyribonucleic acid molecule by creating internal breaks. (Gene Ontology, GO_0000014)

Link: http://amigo.geneontology.org/amigo/term/GO:0000014
Set type: molecular function
Association: gene-molecular function associations from curated gene annotations
Measurement: association by literature curation

Genes (10):
- RAD50 (RAD50 double strand break repair protein)
- DCLRE1C (DNA cross-link repair 1C)
- ERCC4 (ERCC excision repair 4, endonuclease catalytic subunit)
- ERCC1 (ERCC excision repair 1, endonuclease non-catalytic subunit)
- RBBP8 (RB binding protein 8, endonuclease)
- SETMAR (SET and mariner transposase domain methyltransferase)
- ENDOG (endonuclease G)
- MRE11 (MRE11 double strand break repair nuclease)
- ASTE1 (asteroid structure-specific endonuclease 1)
- EXOG (exo/endonuclease G)
